Retinal Detachment
Homo sapiens, DisGeNET, curated associations

UMLS: C0035305
Class: Disease or Syndrome

Associated genes (11):
- PRKCQ (protein kinase C theta): score 0.50; CTD; 1 papers
- AIFM1 (apoptosis inducing factor mitochondria associated 1): score 0.50; CTD; 1 papers
- COL2A1 (collagen type II alpha 1 chain): score 0.48; CTD; 1 papers
- COL18A1 (collagen type XVIII alpha 1 chain): score 0.40; GENOMICS_ENGLAND; 0 papers
- APAF1 (apoptotic peptidase activating factor 1): score 0.30; CTD; 1 papers
- CASP3 (caspase 3): score 0.30; CTD; 1 papers
- CASP9 (caspase 9): score 0.30; CTD; 1 papers
- HP (haptoglobin): score 0.30; CTD; 1 papers
- IFNA2 (interferon alpha 2): score 0.30; CTD; 2 papers
- CRB1 (crumbs cell polarity complex component 1): score 0.30; CTD; 1 papers
- CPAMD8 (C3 and PZP like alpha-2-macroglobulin domain containing 8): score 0.30; GENOMICS_ENGLAND; 1 papers
